adaptive thermogenesis
Homo sapiens, miEAA, miRPathDB GO Biological process mature

microRNAs (6):
hsa-miR-125a-5p, hsa-miR-126-3p, hsa-miR-133a-3p, hsa-miR-135a-5p, hsa-miR-185-5p, hsa-miR-206
